regulation of timing of anagen (GO:0051884)
Mus musculus, miEAA, GO Annotations indirect mature

microRNAs (8):
mmu-miR-185-5p, mmu-miR-200a-3p, mmu-miR-203-5p, mmu-miR-324-3p, mmu-miR-434-3p, mmu-miR-680, mmu-miR-690, mmu-miR-9-5p
